Disease: retinitis pigmentosa 74
Species: Xenopus tropicalis
Database: Alliance of Genome Resources disease annotations
Description: A retinitis pigmentosa that has material basis in mutation in the BBS2 gene on chromosome 16q13.
Identifier: DOID:0110401
Synonyms: RP74
Parent terms: is a autosomal recessive disease; is a retinitis pigmentosa
Evidence codes: IEA electronic annotation

Associated genes (1):
- bbs2 (Bardet-Biedl syndrome 2): implicated via orthology, IEA based on BBS2 (Hsa)
